Organism: Caenorhabditis elegans
Source: WormEnrichr library Coexpression Predicted GO Cellular Component 2018
Set type: genes predicted for the term from their co-expression with genes already linked to it

Genes (52):
- bub-3 (Mitotic checkpoint protein bub-3)
- cdk-1 (Cyclin-dependent kinase 1)
- cdl-1 (Histone RNA hairpin-binding protein)
- crn-1 (Flap endonuclease 1)
- ctf-4 (WDHD1/CFT4 second beta-propeller domain-containing protein)
- cyb-1 (G2/mitotic-specific cyclin-B1)
- dnj-23 (J domain-containing protein)
- dsh-2 (DiSHevelled related)
- eaf-1 (Ell-associated factor Eaf)
- efl-1 (E2F/DP family winged-helix DNA-binding domain-containing protein)
- F13B12.1 (IWS1-like protein)
- fbxl-2 (F-box domain-containing protein)
- flh-1 (FLYWCH transcription factor 1)
- fzy-1 (WD repeat-containing protein fzy-1)
- hcf-1 (Host cell factor homolog hcf-1)
- hcp-6 (Condensin-2 complex subunit hcp-6)
- hel-1 (Spliceosome RNA helicase DDX39B homolog)
- hsr-9 (Protein hsr-9)
- ify-1 (Securin-like protein)
- isw-1 (Chromatin-remodeling complex ATPase chain isw-1)
- isy-1 (Protein isy-1)
- kbp-2 (Mediator of RNA polymerase II transcription subunit 21)
- lin-35 (Retinoblastoma-like protein homolog lin-35)
- lin-53 (putative histone-binding protein lin-53)
- mcm-3 (DNA replication licensing factor MCM3)
- mcm-4 (DNA replication licensing factor mcm-4)
- mis-12 (uncharacterized protein)
- nasp-2 (Tetratricopeptide SHNi-TPR domain-containing protein)
- ndc-80 (Kinetochore protein ndc-80)
- orc-5 (Origin recognition complex subunit 5 C-terminal domain-containing protein)
- pafo-1 (RNA polymerase II-associated factor 1 homolog)
- parp-2 (Poly)
- pcn-1 (Proliferating cell nuclear antigen)
- plrg-1 (Pleiotropic regulator 1)
- pri-1 (DNA primase small subunit)
- prmt-9 (PRotein arginine MethylTransferase)
- prp-31 (U4/U6 small nuclear ribonucleoprotein Prp31)
- rfc-3 (Replication factor C subunit 3)
- rnr-2 (Ribonucleoside-diphosphate reductase small chain)
- rpa-1 (putative replication factor A 73 kDa subunit)
- rtfo-1 (RNA polymerase-associated protein RTF1 homolog)
- san-1 (BUB1 N-terminal domain-containing protein)
- sas-5 (Spindle assembly abnormal protein 5)
- set-1 (Histone-lysine N-methyltransferase set-1;SET domain-containing protein)
- snfc-5 (SWI/SNF Subunit INI1 DNA binding domain-containing protein)
- sut-6 (FHA domain-containing protein)
- swsn-2.2 (SWI/SNF chromatin-remodeling accessory subunit 2)
- syf-3 (Pre-mRNA-splicing factor Syf1/CRNKL1-like C-terminal HAT-repeats domain-containing protein)
- tdp-1 (Tar DNA-binding protein homolog 1)
- ung-1 (Uracil-DNA glycosylase)
- wdr-5.1 (WD repeat-containing protein wdr-5.1)
- zen-4 (Kinesin-like protein)

Gene set: condensed nuclear chromosome kinetochore (GO:0000778)
